# AIMP1

Organism: Homo sapiens
Source: Enrichr library BioPlex 2017
Set type: proteins that physically interact with the named protein or belong to its complex
Resource: http://bioplex.hms.harvard.edu/

Genes (14):
- EPRS1 (glutamyl-prolyl-tRNA synthetase 1)
- RARS1 (arginyl-tRNA synthetase 1)
- AIMP2 (aminoacyl tRNA synthetase complex interacting multifunctional protein 2)
- OPTN (optineurin)
- EEF1E1 (eukaryotic translation elongation factor 1 epsilon 1)
- KARS1 (lysyl-tRNA synthetase 1)
- MARS1 (methionyl-tRNA synthetase 1)
- QARS
- LARS1 (leucyl-tRNA synthetase 1)
- TARS3 (threonyl-tRNA synthetase 3)
- GCC2 (GRIP and coiled-coil domain containing 2)
- DARS1 (aspartyl-tRNA synthetase 1)
- IARS1 (isoleucyl-tRNA synthetase 1)
- SDCBP (syndecan binding protein)
